# increased circulating glutamine level

Organism: Mus musculus
Source: Mouse Genome Informatics, Mammalian Phenotype annotations of single-gene genotypes

increase in the amount per unit of blood of glutamine, a non-essential alpha-amino acid synthesized from glutamate and ammonia that may become conditionally essential in hypercatabolic states

Genes whose perturbation gives this phenotype (3):
- Otc (ornithine transcarbamylase): Otc<spf>/Y PMID:1575747; Otc<spf>/Y PMID:8750014
- Gls2 (glutaminase 2 (liver, mitochondrial)): Gls2<em1Xen>/Gls2<em1Xen> PMID:29578539
- Asl (argininosuccinate lyase): Asl<tm1Wjc>/Asl<tm1Wjc> PMID:12559843

Identifier: MP:0030709
Synonyms: hyperglutaminaemia; hyperglutaminemia
Parent terms: is a increased circulating amino acid level; is a increased glutamine level; is a abnormal circulating glutamine level
